microRNA: hsa-miR-6721-5p
Species: Homo sapiens
Database: DIANA-TarBase v9

Targets supported by HITS-CLIP (230):
ADNP2, AGAP2, AGL, AGO1, ANKIB1, ANKS1A, AP2A2, AP3D1, APBA2, APLP1, APP, ARF3, ARHGAP1, ARID4A, ASTN1, ATMIN, ATRIP, B3GNT4, BACH1, BAG6, BHLHE40, BIRC6, BLTP1, BLTP3B, BRSK2,
BSN, BTBD1, BTRC, C1orf21, CALCOCO2, CALM3, CBFA2T2, CDH13, CDIPT, CDK13, CDK9, CDON, CELF6, CELSR2, CLPTM1L, CLTC, CLVS2, CNOT1, CPLX2, CPNE7, CTC1, CYFIP1, DBN1, DCAF1, DCAKD,
DDX17, DDX54, DDX6, DIRAS1, DLG2, DLG5, DSCAML1, DTX3, DUSP16, DYNC1H1, DYNLL1, EDC4, EHBP1, ELAPOR2, ENSG00000260729, ENSG00000273025, EPB41L3, EPN2, ERCC6, EXTL3, FAM241B, FCHO1, FEM1A, FLYWCH1, FOXO3,
FRAS1, FRS2, GABBR1, GAREM1, GAS7, GNAQ, GNPTG, GOT2, GPM6B, GRIN1, H2AX, HCCS, HECTD4, HERC1, IGSF8, IL1RAPL1, IMMT, INPP4A, IPO9, IRF2BP1, IRF2BP2, IVNS1ABP, JPH4, KAT6A, KCNA1,
KDM5B, KDM6B, KIAA0319L, KLF12, KLF7, KLHL42, KMT2C, KMT2D, LAMC1, LMF2, LMTK2, LPCAT1, LPGAT1, LRP4, LTBP3, LYSMD1, MAN2A2, MAP1B, MAP3K10, MED12L, MED29, METTL14, MICAL3, MPHOSPH9, MRE11,
MTURN, MYCBP2, MYH9, MYLK, MYSM1, MYT1L, NFASC, NKAIN1, NT5DC1, NUDT12, NUP188, PAPOLG, PCCB, PCDH19, PDE4B, PI4KA, PI4KB, PIAS2, PLD3, PLRG1, POU2F1, PPP3CA, PPP4R3B, PPP6R2, PREX1,
PRKRA, PROX1, PSAT1, PSMD12, PTPRC, PTPRJ, PUM1, RAB11FIP4, RABGAP1L, RAI1, RALY, RANBP3, RBM23, RC3H2, RHBDL3, RIMS1, RMND5A, RNF150, RSF1, RYR2, SARS1, SCD, SEMA7A, SF3A2, SF3B1,
SGIP1, SHC3, SHMT2, SIN3B, SIPA1L3, SLC22A5, SLC35E4, SLC36A1, SLC8A2, SLIT2, SMARCA2, SMARCC2, SMCR8, SNCB, SNX25, SPON1, SREBF1, SRGAP2, SRGAP3, SRSF5, ST7, STAT6, STOML1, STRN3, STXBP5L,
TAF10, TANC1, TBC1D14, TFRC, TGFBR2, TM9SF2, TMEM175, TMEM179B, TNFRSF21, TRANK1, TREX1, TRIM27, TTBK2, UBA52, UBN1, UBQLN2, UBR5, UBXN6, VPS13B, VSNL1, VTA1, WASL, WDR6, YIPF3, ZBTB4,
ZC3H6, ZCCHC7, ZDHHC6, ZFP36L1, ZMIZ2
